Phenylephrine
Homo sapiens, Harmonizome dataset CTD Gene-Chemical Interactions

A member of the class of the class of phenylethanolamines that is 2-(methylamino)ethanol substituted by a 3-hydroxyphenyl group at position 1. (Chemical Entities of Biological Interest Ontology, CHEBI_8093)

Link: http://ctdbase.org/detail.go?type=chem&acc=D010656
Set type: chemical
Association: gene-chemical associations by manual literature curation
Measurement: association by literature curation

Genes (235):
LPL, HEY2, TGFB1I1, EGR1, GATA4, ADCY5, HEXIM1, NTS, SMAD2, EDNRB, CDK4, ZFPM2, BCL2L1, CCN2, NFATC3, PDE1A, ILK, CRK, S100B, ATP2A2, TRPC3, E2F4, BCAR1, KCND3, MYH7,
CDH2, CAV3, PKD1, GJA1, PRKD1, CPT1B, EYA2, TIMP1, RAF1, MYLK3, NR3C2, FOSB, MYL7, MYH6, ADORA2A, TRPM8, NOL3, RBCK1, RCAN1, TYR, FBN1, GNAQ, SLC12A2, IL1B, RRAD,
TFDP1, TRPV1, EDN1, ATP2B4, FOS, NPY5R, WASL, MAPK7, AGTR2, MYOCD, CCND3, RPS6KB1, MAPK1, GNAS, PPP1R14A, CASP3, PARP1, TSC2, NPR1, PDE5A, CLU, BRD4, MOV10L1, MAOB, EGF,
CTNNB1, AVP, PCNA, PKLR, NODAL, TRPC1, PTGS1, MTOR, RPS6KB2, TNF, ADRA1D, MAOA, CCND1, BAX, SLC26A6, NFATC4, ADRB2, NRG1, CAT, RELA, CAV1, PYGL, RGS4, TAC1, SPP1,
SGK1, ADRA1B, CSRP3, PPP3CB, IKBKB, IGF1, ELK1, CABIN1, E2F5, PPARD, MYBPC3, ITPR2, ADORA1, PARVA, DGKZ, RPS6KA5, TGM2, ADRA2B, KLF4, PTGS2, PRKCE, MYL9, PRKCB, PRKG1, MAPK9,
MAPK3, ADM, CREB1, EP300, CCNT1, SLC4A3, DUSP6, EGFR, AKT1, CAMK2D, ADRA2A, POMC, MAP2K1, STAT3, CCN1, TGFB1, VIP, JUND, NFATC1, CASR, NPY, DGKE, ADRB3, MAPK8, NCF1,
CDKN1A, CALCA, THRB, CCND2, CCL2, TRPC6, GYS2, FOXO1, MYL2, DIO2, BCL2, THRA, GNRH1, RGS3, GLA, OXT, NOS3, E2F3, RASSF1, ADAM17, MEF2C, FN1, TACR1, CDK2, IER3,
KCNIP2, EDNRA, ADRA1A, KCND2, S100A6, RAC1, PRKCA, GSK3B, GGT1, APOE, CFTR, RGS2, JUN, AGT, ACE, GLRX3, PLA2G6, MAP3K5, NOS2, PTHLH, CA4, NPPA, UCN, ACTA1, ANGPT1,
NR1I2, ABL1, MAPK8IP1, RHOA, PRKCD, NOX5, LIMS1, PRKCZ, ADORA3, JUNB, CREBBP, GRK2, EIF4EBP1, KCNH2, HDAC5, NPPB, RB1, FLT1, ESR1, SLC8A1, CYP1A2, IGFBP4, NPPC, SLC9A1, MYOZ2,
PPP1R12A, MAPK14, CTH, PPARA, TNFAIP3, REN, MAPK10, NFKBIA, MMP2, EIF4E
